Disease: Pruritus
Species: Homo sapiens
Database: Comparative Toxicogenomics Database
Identifier: MESH:D011537

Marker or mechanism genes (13):
- SCN9A (sodium voltage-gated channel alpha subunit 9): PMID 24820863
- TAC1 (tachykinin precursor 1): PMID 19652466
- HRH4 (histamine receptor H4): PMID 19652466
- OPRM1 (opioid receptor mu 1): PMID 27192616
- TPSAB1 (tryptase alpha/beta 1): PMID 27749843
- PDYN (prodynorphin): PMID 29669290
- ABCB11 (ATP binding cassette subfamily B member 11): PMID 18049162
- GRP (gastrin releasing peptide): PMID 29669290
- HRH1 (histamine receptor H1): PMID 19652466
- F2RL1 (F2R like trypsin receptor 1): PMID 19712758
- AHR (aryl hydrocarbon receptor): PMID 27869817
- NMB (neuromedin B): PMID 29669290
- ARTN (artemin): PMID 27869817
